GO term: phosphate ion homeostasis
Species: Gallus gallus
Database: Gene Ontology annotations
Description: Any process involved in the maintenance of an internal steady state of phosphate ions within an organism or cell.
Identifier: GO:0055062
Synonyms: Pi homeostasis
Parent terms: is a inorganic ion homeostasis
Child terms with annotated genes: intracellular phosphate ion homeostasis (5)
Aspect: biological process
Evidence codes: IEA electronic annotation

Genes annotated directly: involved in, IEA (11):
ENPP3, SLC34A1, SLC17A8, ALPL, ENPP1, TMEM174, ABCC6, PTH, ANKH, FGF23, SFRP4

Further genes annotated to more specific terms (3):
GCM2, XPR1, SLC34A2
